Organism: Homo sapiens
Source: miEAA, miRTarBase mature

microRNAs (1):
hsa-miR-484

microRNA set: DNASE1L1
